Organism: Homo sapiens
Source: Rat Genome Database disease ontology annotations
Evidence codes: IAGP association of genotype and phenotype

Genes annotated directly (1):
- TYR (tyrosinase): IAGP from OMIM; IAGP from ClinVar PMID:10987646; IAGP from ClinVar PMID:11295837; 14 more

Disease: Skin/Hair/Eye Pigmentation, Variation In, 3
Identifier: DOID:9000570
Synonyms: EYCL1; eye color 1; EYE COLOR, GREEN/BLUE; GEY; SHEP3; SKIN/HAIR/EYE PIGMENTATION 3, BLUE/GREEN EYE COLOR
Parent terms: is a pigmentation disease; is a melanoma; is a Skin Abnormalities
